Organism: Homo sapiens
Source: Gene Ontology annotations
Aspect: biological process
Evidence codes: IBA biological aspect of ancestor

Genes annotated directly (3):
- NCAPD2 (non-SMC condensin I complex subunit D2): involved in, IBA
- NCAPD3 (non-SMC condensin II complex subunit D3): involved in, IBA
- NCAPH2 (non-SMC condensin II complex subunit H2): involved in, IBA

GO term: meiotic chromosome condensation
Compaction of chromatin structure prior to meiosis in eukaryotic cells.
Identifier: GO:0010032
Synonyms: chromosome condensation involved in meiotic cell cycle
Parent terms: is a chromosome condensation; is a chromosome organization involved in meiotic cell cycle
